Organism: Rattus norvegicus
Source: Alliance of Genome Resources disease annotations
Evidence codes: IEA electronic annotation

Associated genes (1):
- Rb1 (RB transcriptional corepressor 1): marker via orthology, IEA based on RB1 (Hsa)

Disease: glioblastoma proneural subtype
A glioblastoma that is characterized by IDH1 and p53 mutations and Platelet Derived Growth Factor A amplification.
Identifier: DOID:0050804
Parent terms: is a glioblastoma
